# Class C 3 (Metabotropic glutamate pheromone receptors)

Organism: Rattus norvegicus
Source: Reactome, Enrichment Map gene sets
Note: members projected from human orthologs

Genes (31):
- Tas1r3 (taste 1 receptor member 3)
- Grm8 (glutamate metabotropic receptor 8)
- Tas2r140 (taste receptor, type 2, member 140)
- Tas2r126 (taste receptor, type 2, member 126)
- Tas2r137 (taste receptor, type 2, member 137)
- Gprc6a (G protein-coupled receptor, class C, group 6, member A)
- Tas2r144 (taste receptor, type 2, member 144)
- Tas2r131 (taste receptor, type 2, member 131)
- Grm5 (glutamate metabotropic receptor 5)
- Tas2r106 (taste receptor, type 2, member 106)
- Grm6 (glutamate metabotropic receptor 6)
- Tas2r135 (taste receptor, type 2, member 135)
- Gabbr2 (gamma-aminobutyric acid type B receptor subunit 2)
- Tas2r139 (taste receptor, type 2, member 139)
- Tas2r7
- Grm2 (glutamate metabotropic receptor 2)
- Grm3 (glutamate metabotropic receptor 3)
- Tas2r120 (taste receptor, type 2, member 120)
- Tas2r108 (taste receptor, type 2, member 108)
- Gabbr1 (gamma-aminobutyric acid type B receptor subunit 1)
- Tas1r2 (taste 1 receptor member 2)
- Casr (calcium-sensing receptor)
- Tas2r119 (taste receptor, type 2, member 119)
- Tas2r118 (taste receptor, type 2, member 118)
- Grm1 (glutamate metabotropic receptor 1)
- Tas2r136 (taste receptor, type 2, member 136)
- Tas2r138 (taste receptor, type 2, member 138)
- Tas2r13 (taste receptor, type 2, member 13)
- Grm7 (glutamate metabotropic receptor 7)
- Grm4 (glutamate metabotropic receptor 4)
- Tas1r1 (taste 1 receptor member 1)

Identifier: 10185273
